Relations of Homo sapiens BPIFB2 in MSigDB transcription factor motif sets, through Pathway Commons

BPIFB2 has its expression controlled by DBP; FOXA1.